# PMC11462941-CAS-115-2947-s001.pdf-103-ERF_ERF

Organism: Homo sapiens
Source: Harmonizome dataset Rummagene Transcription Factor Associations 2026
Set type: transcription factor
Association: gene-transcription factor associations from automated text-mining of biomedical literature
Measurement: association by text-mining

Genes (41):
- AAK1 (AP2 associated kinase 1)
- ARHGAP32 (Rho GTPase activating protein 32)
- ATP5PF (ATP synthase peripheral stalk subunit F6)
- BET1 (Bet1 golgi vesicular membrane trafficking protein)
- C12orf43 (chromosome 12 open reading frame 43)
- CILP (cartilage intermediate layer protein)
- CTHRC1 (collagen triple helix repeat containing 1)
- DCP1A (decapping mRNA 1A)
- DGKQ (diacylglycerol kinase theta)
- DLC1 (DLC1 Rho GTPase activating protein)
- FBXL14 (F-box and leucine rich repeat protein 14)
- FKBP5 (FKBP prolyl isomerase 5)
- FMNL2 (formin like 2)
- H2BC21 (H2B clustered histone 21)
- HAPLN1 (hyaluronan and proteoglycan link protein 1)
- HMGXB3 (HMG-box containing 3)
- HPS6 (HPS6 biogenesis of lysosomal organelles complex 2 subunit 3)
- HSCB (HscB mitochondrial iron-sulfur cluster cochaperone)
- KNSTRN (kinetochore localized astrin (SPAG5) binding protein)
- LIMD2 (LIM domain containing 2)
- LYRM1 (LYR motif containing 1)
- MND1 (meiotic nuclear divisions 1)
- MPRIP (myosin phosphatase Rho interacting protein)
- NDRG4 (NDRG family member 4)
- NFIB (nuclear factor I B)
- NRARP (NOTCH regulated ankyrin repeat protein)
- NRG1 (neuregulin 1)
- ORC3 (origin recognition complex subunit 3)
- PHKB (phosphorylase kinase regulatory subunit beta)
- PLA2G4C (phospholipase A2 group IVC)
- PUS10 (pseudouridine synthase 10)
- RALY (RALY heterogeneous nuclear ribonucleoprotein)
- ROR1 (ROR family WNT receptor 1)
- SLC39A4 (solute carrier family 39 member 4)
- SLC45A4 (solute carrier family 45 member 4)
- SRA1 (steroid receptor RNA activator 1)
- TOLLIP (toll interacting protein)
- TOR1AIP2 (torsin 1A interacting protein 2)
- ZBTB26 (zinc finger and BTB domain containing 26)
- ZNF414 (zinc finger protein 414)
- ZSCAN31 (zinc finger and SCAN domain containing 31)

Study: PMC11462941
